# PHLPP2

Organism: Homo sapiens
Source: Harmonizome dataset Pathway Commons Protein-Protein Interactions
Set type: interacting protein
Association: protein-protein associations from low-throughput or high-throughput protein-protein interaction data
Measurement: association by data aggregation

PH domain and leucine rich repeat protein phosphatase 2.  (NCBI Entrez Gene Database, 23035)

Genes (87):
PSME3, POLR2I, CUL4B, POLR2G, YWHAH, NELFE, RDX, DMWD, PABIR2, PAIP1, USP46, C11orf58, BOP1, PPP3CA, FKBP5, YLPM1, RAD51AP1, IQGAP1, SNX27, ERP44, TCOF1, NHP2, WRN, SUGT1, EIF3A,
GPN1, EIF3H, CSNK2B, BCR, ZNF639, CRTAP, WDR70, AKT2, PPIB, ALDH9A1, P3H1, NOP10, TARBP1, AHCYL1, UBR5, THEM4, DKC1, USP1, RBM15, DHX8, CSNK2A1, PHLPP1, EZR, PPP1R9B, WDR48,
CTNND1, ZBTB33, PRKCB, SHQ1, NHERF2, UCHL5, WDR20, ARHGEF10, PJA2, USP12, AKT3, IWS1, MYCBP2, SUPT6H, AKT1, TRMT11, VAT1, AHCYL2, TP53, NHERF1, CSNK2A2, SET, EIF2AK4, USP39, PPP1R9A,
AP3M1, PPP5C, GPN3, KDM4A, MYL6B, NUP160, MMP2, SCRIB, STK11, NAF1, SDF4, ZBTB2

Link: http://www.ncbi.nlm.nih.gov/gene/23035
